Compounds and their targets, Probes & Drugs
Organism: Homo sapiens

PD235547: MAP2K7 (covalent; biochemical pActivity 6.44)
PD235556: MAP2K7 (covalent; biochemical pActivity 6.44)
PD235554: MAP2K7 (covalent; biochemical pActivity 6.52)
PD235536: MAP2K7 (covalent; biochemical pActivity 6.57)
PD235535: MAP2K7 (covalent; biochemical pActivity 6.59)
PD235555: MAP2K7 (covalent; biochemical pActivity 6.59)
PD235544: MAP2K7 (covalent; biochemical pActivity 6.96)
PD235548: MAP2K7 (covalent; biochemical pActivity 6.96)
PD235546: MAP2K7 (covalent; biochemical pActivity 7.13)
PD235539: MAP2K7 (covalent; biochemical pActivity 7.18)
PD235530: MAP2K7 (covalent; biochemical pActivity 7.22)
PD235549: MAP2K7 (covalent; biochemical pActivity 7.38)
PD235020: MAP2K7 (covalent; biochemical pActivity 7.47; cellular pActivity 6.42)
PD235055: MAP2K7 (covalent; biochemical pActivity 7.52)
DK2403: MAP2K7 (covalent; biochemical pActivity 8.0)
MKK7-COV-3: MAP2K7 (covalent; biochemical pActivity 8.3)
PD167943: MAP2K7 (covalent; biochemical pActivity 8.7)
PD193420: MAP2K7 (inhibitor; covalent)
PD193422: MAP2K7 (inhibitor; covalent)
PD193423: MAP2K7 (inhibitor; covalent)
compound 1k [PMID: 35912476]: MAP2K7 (inhibitor; covalent; biochemical pActivity 8.4; cellular pActivity 6.58)
GSK483724A: MAP3K1 (inhibitor; biochemical pActivity 5.74); PLK1 (inhibitor; biochemical pActivity 7.04); PLK3 (biochemical pActivity 7.6)
famlasertib: MAP3K11 (biochemical pActivity 7.62); MAP3K9 (biochemical pActivity 7.35); MAP4K4 (inhibitor; biochemical pActivity 9.52)
MLK-IN-2: MAP3K11 (biochemical pActivity 8.22); MAP3K9 (biochemical pActivity 7.47)
PMID24044867C8: MAP3K11 (inhibitor; biochemical pActivity 8.52; cellular pActivity 5.57); LRRK2 (biochemical pActivity 7.46)
IACS-52825: MAP3K12 (inhibitor; biochemical pActivity 7.93; cellular pActivity 6.97)
GDC-0134: MAP3K12 (inhibitor; biochemical pActivity 8.35); DLK1 (biochemical pActivity 7.96); MAP3K13 (biochemical pActivity 7.85)
DN-1289: MAP3K13 (cellular pActivity 7.4); MAP3K12 (cellular pActivity 7.41)
XT2: MAP3K14 (biochemical pActivity 8.31; cellular pActivity 8.04)
B022: MAP3K14 (biochemical pActivity 8.45; cellular pActivity 7.22); MAP4K4 (biochemical pActivity 9.4)
PD224708: MAP3K14 (covalent; biochemical pActivity 4.1; cellular pActivity 4.1)
PD224703: MAP3K14 (covalent; biochemical pActivity 4.2; cellular pActivity 4.2)
PD224706: MAP3K14 (covalent; biochemical pActivity 4.3; cellular pActivity 4.3)
PD224705: MAP3K14 (covalent; biochemical pActivity 4.4; cellular pActivity 4.4)
PD224702: MAP3K14 (covalent; biochemical pActivity 4.5; cellular pActivity 4.5)
PD224709: MAP3K14 (covalent; biochemical pActivity 4.6; cellular pActivity 4.6)
PD224707: MAP3K14 (covalent; biochemical pActivity 5.2; cellular pActivity 5.2)
PD224701: MAP3K14 (covalent; biochemical pActivity 5.5; cellular pActivity 5.5)
PD224704: MAP3K14 (covalent; biochemical pActivity 6.5; cellular pActivity 6.5)
PD078734: MAP3K14 (inhibitor; biochemical pActivity 5.08; cellular pActivity 5.08)
